# PMC8563805-41598 2021 858 MOESM2 ESM.xlsx-Supplementary Info 6-Gene List 6 The List Of Human Orthologs Of The Downregulated Fly DEGs Identified From TRAP Control Vs PARIS Wild Type Comparison ZNF746

Organism: Homo sapiens
Source: Enrichr library Rummagene transcription factors
Set type: gene sets mined from supplementary tables of open-access papers
Resource: https://rummagene.com/

Genes (288):
ABCA3, ABCC4, ABRA, ACACB, ACSBG1, ACSS3, ADCY7, ADK, AKR7A2, AKR7A3, AKR7L, ALDH4A1, ANPEP, AOX1, APP, AQP1, AQP9, ARHGAP1, ARHGAP32, ARIH1, ARMC3, ASF1A, ASPG, ATAD1, ATAT1,
ATP5PB, ATP6V0A1, ATP6V1A, BAD, BBLN, C1GALT1, C1RL, CABP2, CBR1, CCDC181, CCDC34, CCDC42, CCNB1, CD69, CELF1, CERCAM, CFAP184, CFAP410, CFAP45, CFAP52, CFAP61, CHAF1B, CHCHD10, CHD1, CHD3,
CHI3L1, CHL1, CHRNA6, CHST3, CLGN, CLXN, CNOT9, COL18A1, COX4I1, COX5B, COX6A1, COX6A2, COX6C, CPA1, CPA3, CRAT, CRISP1, CRISP3, CS, CSAD, CSNK1G1, CTDNEP1, CTRB1, CTRB2, CYCS,
CYP4V2, DBF4, DCPH1, DDX17, DHTKD1, DNAAF1, DNAAF4, DNAH3, DNAI2, DNAI4, DNAI7, DNAJC4, DPY30, DRC11L, DRC2, DRC4, DRC5, DSTN, DUSP26, DYNLRB1, DYNLT1, EFHD1, ELOVL1, ELOVL2, ELOVL4,
ENPEP, FAAH, FAR2, FARP2, FASN, FGFR1OP2, FIBCD1, FXR1, G3BP1, GALM, GCK, GLIPR1L1, GPCPD1, GSK3A, GSKIP, HEATR6, HMCN1, HNRNPA2B1, HOXB7, HS3ST5, HSPA5, HSPD1, HUS1, ICOSLG, IDH3A,
IDH3G, IMP4, JADE2, JPT2, KHK, KIF2C, KIF4A, KIF4B, KPNA2, LALBA, LAP3, LIPA, LRP2, LRRC30, LRRC34, LTF, MACF1, MAIP1, MAPK15, MAPRE1, MCM2, MDH2, ME1, METTL13, MICOS10,
MICOS13, MIMS2, MMP28, MORN5, MOSPD2, MTAP, MTX2, MUC1, NAV1, NDUFV2, NEURL1, NFYA, NME7, NOP58, NSD2, NSFL1C, OCA2, OGDH, OSBPL1A, OSER1, PABPN1, PARD3, PDXP, PEBP1, PGAM2,
PHPT1, PHRF1, PI4KA, PIGN, PKD1, PKLR, PLA1A, PLEKHH1, PNP, POC1A, POFUT3, POLR2C, PPIF, PPM1N, PPP1CA, PPTC7, PRKACA, PRSS1, PRSS2, PRSS3, PRSS3P2, PSMA1, PSMA7, PSMB11, PSMC5,
PUDP, PUF60, QRICH2, RAB2A, RAB3GAP2, RBKS, RBX1, REEP1, RFWD3, RGP1, RHBDL3, RNF41, ROBO3, RPF1, RPL24, RPS2, RSBN1, RSPH4A, SAMD15, SAXO1, SDHB, SFSWAP, SIAH1, SINHCAF, SLC13A1,
SLC13A4, SLC17A1, SLC18A1, SLC25A10, SLC25A11, SLC25A21, SLC25A29, SLC25A31, SLC25A39, SLC28A3, SLC2A5, SLC2A6, SLC3A1, SLC5A12, SMCO4, SNIP1, SORD, SPATA17, SPEF1, SPEN, SPTBN5, SRPK3, ST13, ST13P4, ST13P5,
STOM, SYNE2, TBCA, TBXAS1, TCAIM, TEKT1, TEKT3, TEX9, TIMCC, TIMM17A, TMED1, TMED2, TMEM135, TMEM38B, TOMM20, TREH, TUBAL3, TUBB6, TUBGCP3, TXN2, UBE2D1, UBE2E2, UBE2G1, UBE4A, UQCRB,
USP20, UTP3, VAPA, VDAC1, VLDLR, VPS13B, WDR74, YWHAE, ZC2HC1A, ZFAND5, ZFP64, ZMYND10, ZNHIT6

Study: PMC8563805
